increased cellular 1,5-IP8 level
Schizosaccharomyces pombe, PomBase single-locus phenotype annotations

A cell phenotype observed in the vegetative growth phase of the life cycle in which the amount of 1,5-bisdiphospho-1D-myo-inositol 2,3,4,6-tetrakisphosphate (1,5-IP8) measured in a cell is higher than normal.

Identifier: FYPO:0008277
Parent terms: is a increased cellular myo-inositol level

Genes whose perturbation gives this phenotype (3):
- siw14 (inositol pyrophosphatase Siw14): siw14delta (deletion, Substance quantification) PMID:38940614
- asp1 (inositol hexakisphosphate kinase/inositol pyrophosphate synthase): asp1-H397A (amino_acid_mutation, Not assayed or wild type, Substance quantification) PMID:38940614; asp1(1-385) (partial_amino_acid_deletion, Not assayed or wild type, Substance quantification) PMID:38940614; asp1(1-492) (partial_amino_acid_deletion, Not assayed or wild type, Substance quantification) PMID:38940614
- aps1 (diadenosine 5',5'''-p1,p6-hexaphosphate hydrolase Aps1): aps1delta (deletion, Substance quantification) PMID:38940614
